PGAM1 (Homo sapiens): relations recorded in curated interaction databases

PGAM1 interacts with ACTB (HPRD) [PMID 16049941]; AGR2 (BioGRID) [PMID 30575818]; AGRN (BioGRID) [PMID 29872149]; AICDA (BioGRID) [PMID 23277564]; AKR1B1 (BioGRID) [PMID 26344197]; ALDOC (BioGRID) [PMID 26344197]; ANP32A (BioGRID) [PMID 24981860]; ANP32B (BioGRID) [PMID 24981860]; ANXA5 (BioGRID) [PMID 24981860]; APBB1 (HPRD) [PMID 16049941]; APP (IntAct/BioGRID/HPRD) [PMID 16049941, 32814053]; ARL4D (IntAct/BioGRID/HPRD) [PMID 16169070]; ASB16 (BioGRID) [PMID 24337577]; ASB9 (BioGRID) [PMID 24337577]; ATF2 (IntAct) [PMID 22304920]; ATP5IF1 (BioGRID) [PMID 24981860]; BAG1 (BioGRID) [PMID 34428256]; BAP1 (BioGRID) [PMID 35446349]; BASP1 (BioGRID) [PMID 24981860]; BICD2 (BioGRID) [PMID 28718761]; BIRC3 (BioGRID) [PMID 30948266]; BMI1 (IntAct) [PMID 34316702]; BPGM (BioGRID) [PMID 33961781]; BRAF (BioGRID) [PMID 27034005]; BRD4 (BioGRID) [PMID 35987950].
PGAM1 interacts with CALM1 (BioGRID) [PMID 24981860]; CALM2 (BioGRID) [PMID 24981860]; CALM3 (BioGRID) [PMID 24981860]; CALR (BioGRID) [PMID 24981860]; CD274 (BioGRID) [PMID 32941674]; CDC27 (BioGRID) [PMID 32152539]; CEBPA (BioGRID) [PMID 18239623]; CFTR (IntAct/BioGRID) [PMID 26618866, 29924966, 36012204]; CHMP4C (BioGRID) [PMID 31586073]; CHPT1 (BioGRID) [PMID 35271311]; CKMT1A (BioGRID) [PMID 26344197]; CKMT1B (BioGRID) [PMID 26344197]; CLNS1A (BioGRID) [PMID 22939629]; CRYAB (HPRD) [PMID 16049941]; CUL3 (BioGRID) [PMID 35563538]; DCTN1 (IntAct/HPRD) [PMID 16169070]; DDX39B (BioGRID) [PMID 24981860]; DLD (IntAct/BioGRID) [PMID 29128334]; DLST (IntAct/BioGRID) [PMID 29128334]; DNM1 (HPRD) [PMID 16049941]; DNM1L (IntAct/BioGRID) [PMID 29128334]; DOT1L (BioGRID) [PMID 35850772]; DUSP13A (BioGRID) [PMID 27432908]; DUSP13B (BioGRID) [PMID 27432908]; ECHDC1 (BioGRID) [PMID 35831314].
PGAM1 interacts with EIF6 (BioGRID) [PMID 24981860]; EMC1 (BioGRID) [PMID 27342126]; EMC4 (BioGRID) [PMID 27342126]; ENO1 (BioGRID) [PMID 26344197]; ENO2 (BioGRID) [PMID 26344197]; ENO3 (BioGRID) [PMID 26344197]; EP300 (BioGRID) [PMID 33742100]; ERBB2 (IntAct/BioGRID) [PMID 31980649]; EZH2 (BioGRID) [PMID 36517590]; FABP5 (BioGRID) [PMID 26344197]; FKBP3 (BioGRID) [PMID 24981860]; G6PD (BioGRID) [PMID 26344197]; GAPDH (BioGRID) [PMID 22939629, 26344197]; GFAP (HPRD) [PMID 16049941]; GLO1 (BioGRID) [PMID 26344197]; HDAC6 (BioGRID) [PMID 35676659]; HIBADH (BioGRID) [PMID 35831314]; HMGN1 (BioGRID) [PMID 24981860]; HSP90AA1 (HPRD) [PMID 16049941]; HSPA1A (BioGRID) [PMID 32687490]; HSPA1B (BioGRID) [PMID 32687490]; HSPA7 (BioGRID) [PMID 32687490]; HSPA8 (HPRD) [PMID 16049941]; HYPK (BioGRID) [PMID 23272104]; IFI16 (BioGRID) [PMID 31665637].
PGAM1 interacts with IQCB1 (IntAct/BioGRID) [PMID 21565611]; ITPA (BioGRID) [PMID 35831314]; JUN (IntAct) [PMID 25609649]; KCTD9 (BioGRID) [PMID 36055981]; KDSR (BioGRID) [PMID 35271311]; KIAA1549 (BioGRID) [PMID 27034005]; LMNA (BioGRID) [PMID 35271311]; LRRK2 (BioGRID) [PMID 31046837]; LYN (BioGRID) [PMID 35831314]; MAP3K5 (HPRD) [PMID 16049941]; MAP3K7 (IntAct/BioGRID) [PMID 32707033]; MAPK13 (IntAct) [PMID 19135240]; MAPKAPK2 (BioGRID) [PMID 35831314]; MAPT (IntAct) [PMID 32812023, 35063084]; MARCKS (BioGRID) [PMID 24981860]; MBP (HPRD) [PMID 16049941]; MDM2 (BioGRID) [PMID 24567357]; MIF (BioGRID) [PMID 24981860]; NACA (BioGRID) [PMID 24981860]; NEDD4 (IntAct/BioGRID) [PMID 24981860]; NEFL (HPRD) [PMID 16049941]; NLN (BioGRID) [PMID 35831314]; NSF (HPRD) [PMID 16049941]; NTRK1 (BioGRID) [PMID 25921289]; NUTF2 (BioGRID) [PMID 26344197].
PGAM1 interacts with OR2C1 (BioGRID) [PMID 24981860]; PARK7 (BioGRID) [PMID 24981860]; PCGF1 (BioGRID) [PMID 26687479]; PCNA (IntAct/BioGRID) [PMID 20849852]; PDIA3 (BioGRID) [PMID 24981860]; PDIA4 (BioGRID) [PMID 24981860]; PEBP1 (BioGRID) [PMID 24981860]; PFN1 (BioGRID) [PMID 24981860]; PGAM2 (IntAct/BioGRID) [PMID 26186194, 28514442, 33961781]; PGK1 (BioGRID) [PMID 24981860]; PGRMC1 (BioGRID) [PMID 31067491]; PHGDH (BioGRID) [PMID 26344197]; PHOSPHO1 (IntAct/BioGRID) [PMID 28330616]; PJA2 (BioGRID) [PMID 35918402]; PKP4 (IntAct/HPRD) [PMID 16169070]; PLEKHA4 (BioGRID) [PMID 31091453]; POLR1D (BioGRID) [PMID 35271311]; PPARG (BioGRID) [PMID 30699358]; PPIA (HPRD) [PMID 16049941]; PPIB (BioGRID) [PMID 24981860]; PPP1CA (IntAct) [PMID 25593058]; PRCP (BioGRID) [PMID 26344197]; PRDX2 (BioGRID) [PMID 26344197]; PRDX3 (BioGRID) [PMID 24981860]; PRKCSH (BioGRID) [PMID 24981860].
PGAM1 interacts with PRKN (IntAct/BioGRID) [PMID 25959826, 32929329, 35256949, 35987950]; PSMA3 (BioGRID) [PMID 22079093]; PTMS (BioGRID) [PMID 24981860]; RAB11A (BioGRID) [PMID 26344197, 37232246]; RAB11B (BioGRID) [PMID 26344197]; RAB25 (BioGRID) [PMID 37232246]; RAB4A (BioGRID) [PMID 37232246]; RBM39 (BioGRID) [PMID 28302793]; RBM8A (BioGRID) [PMID 24981860]; RECQL4 (BioGRID) [PMID 29229926]; RIGI (BioGRID) [PMID 32513696]; SAR1B (BioGRID) [PMID 35271311]; SDHA (IntAct/BioGRID) [PMID 29128334]; SEC14L1 (BioGRID) [PMID 35271311]; SIRT7 (BioGRID) [PMID 22586326]; SOD1 (BioGRID) [PMID 24981860, 26344197]; SPTAN1 (HPRD) [PMID 16049941]; STAU1 (BioGRID) [PMID 36232890]; STMN1 (BioGRID) [PMID 24981860]; STXBP1 (HPRD) [PMID 16049941]; SUMO2 (BioGRID) [PMID 24981860]; TAGLN2 (BioGRID) [PMID 26344197]; TENT5C (BioGRID) [PMID 32963011]; TES (BioGRID) [PMID 35831314]; TEX101 (IntAct/BioGRID) [PMID 30097533].
PGAM1 interacts with TFCP2 (BioGRID) [PMID 31501420]; TKT (BioGRID) [PMID 24981860]; TNIP2 (BioGRID) [PMID 27609421]; TPI1 (BioGRID) [PMID 26344197]; TPM3 (BioGRID) [PMID 24981860]; TRIM24 (IntAct/BioGRID) [PMID 24981860]; TRIM25 (IntAct/BioGRID) [PMID 22810585, 29117863]; TRIM37 (BioGRID) [PMID 33194618]; TRIM67 (BioGRID) [PMID 36215168]; TUBB (HPRD) [PMID 16049941]; TXN (BioGRID) [PMID 26344197]; TYMS (BioGRID) [PMID 22939629]; UBE2M (BioGRID) [PMID 28581483]; UCHL1 (HPRD) [PMID 16049941]; UMPS (BioGRID) [PMID 26344197]; UNC5CL (IntAct/BioGRID) [PMID 32296183]; UNG (HPRD) [PMID 16049941]; USP46 (BioGRID) [PMID 36335636]; VIRMA (BioGRID) [PMID 29507755]; XRCC6 (IntAct/BioGRID/HPRD) [PMID 16169070]; YAP1 (BioGRID) [PMID 31501420]; YWHAZ (IntAct/HPRD) [PMID 15161933, 16049941]; ZRANB1 (BioGRID) [PMID 35944360].